ClinVar Gene-Phenotype Associations
Organism: Homo sapiens
Source: Harmonizome
SNP-phenotype associations curated by ClinVar users from various sources

GUCY2D (Leber congenital amaurosis 1)
FSHR (Ovarian dysgenesis 1)
SBDS (Shwachman syndrome; Shwachman-Diamond syndrome (SDS) is a rare multisystemic syndrome characterized by chronic and usually mild neutropenia, pancreatic exocrine insufficiency associated with steatorrhea and growth failure, skeletal dysplasia with short stature, and an increased risk of bone marrow aplasia or leukemic transformation. (Orphanet Rare Disease Ontology, Orphanet_811))
MOGS (Congenital disorder of glycosylation type 2B)
TMIE (Deafness, autosomal recessive 6)
CPN1 (Anaphylotoxin inactivator deficiency)
PLA2G5 (Fleck retina, familial benign)
ALDH18A1 (Cutis laxa-corneal clouding-oligophrenia syndrome)
TAF6 (Syndromic intellectual disability; An intellectual disability that is characterized by the presence of associated medical and behavioral sign and symptoms. (Human Disease Ontology, DOID_0050888))
FUS (Amyotrophic lateral sclerosis 6, autosomal recessive)
ADGRG1 (Polymicrogyria, bilateral perisylvian, autosomal recessive)
PKLR (Pyruvate kinase deficiency)
G6PC3 (Severe congenital neutropenia 4, autosomal recessive)
GPIHBP1 (HYPERLIPOPROTEINEMIA, TYPE ID)
PORCN (Focal dermal hypoplasia; OMIM mapping confirmed by DO. [SN]. (Human Disease Ontology, DOID_2120))
GDAP1 (Charcot-Marie-Tooth disease, recessive intermediate A)
GBA1 (Gaucher's disease, type 1)
MYH7 (Dilated cardiomyopathy 1S)
SLC4A1 (Renal tubular acidosis, distal, with normal red cell morphology)
ALB (Hyperthyroxinemia, familial dysalbuminemic)
SMARCA2 (Nicolaides-Baraitser syndrome)
GMPPB (Limb-girdle muscular dystrophy-dystroglycanopathy, type C14)
CDH3 (Juvenile macular degeneration and hypotrichosis)
KCNQ1 (Long QT syndrome 1)
TRAPPC11 (Limb-girdle muscular dystrophy, type 2S)
HDAC8 (Wilson-Turner X-linked mental retardation syndrome)
F7 (Factor VII deficiency)
SLC34A3 (Autosomal recessive hypophosphatemic bone disease)
RET (Multiple endocrine neoplasia, type 2a; An autosomal dominant disease characterized by medullary carcinoma of the thyroid, pheochromocytoma, hyperparathyroidism, and occasionally cutaneous lichen amyloidosis. (Human Disease Ontology, DOID_0050430))
ABCB7 (Anemia sideroblastic and spinocerebellar ataxia; OMIM mapping confirmed by DO. [SN]. (Human Disease Ontology, DOID_0050554))
